CCR4 (Saccharomyces cerevisiae): relations recorded in curated interaction databases

CCR4 interacts with AAC1 (BioGRID) [PMID 29158339]; ACO1 (BioGRID) [PMID 29158339]; ACP1 (BioGRID) [PMID 29158339]; ADA2 (BioGRID) [PMID 29158339]; ADH5 (BioGRID) [PMID 29158339]; ADI1 (BioGRID) [PMID 29158339]; AFG3 (BioGRID) [PMID 29158339]; AGC1 (BioGRID) [PMID 29158339]; AIF1 (BioGRID) [PMID 29158339]; AIM2 (BioGRID) [PMID 29158339]; ALG11 (BioGRID) [PMID 29158339]; ALG14 (BioGRID) [PMID 29158339]; ALG2 (BioGRID) [PMID 29158339]; ALG6 (BioGRID) [PMID 29158339]; AMD2 (BioGRID) [PMID 29158339]; AMN1 (BioGRID) [PMID 29158339]; ANT1 (BioGRID) [PMID 29158339]; APC2 (BioGRID) [PMID 29158339]; ARF1 (BioGRID) [PMID 29158339]; ARF2 (BioGRID) [PMID 29158339]; ARL3 (BioGRID) [PMID 29158339]; ARP1 (BioGRID) [PMID 29158339]; ART5 (BioGRID) [PMID 29158339]; ATE1 (BioGRID) [PMID 29158339]; ATF1 (BioGRID) [PMID 29158339].
CCR4 interacts with ATG12 (BioGRID) [PMID 29158339]; ATG13 (BioGRID) [PMID 29158339]; ATG3 (BioGRID) [PMID 29158339]; ATG5 (BioGRID) [PMID 29158339]; ATG7 (BioGRID) [PMID 29158339]; ATP23 (BioGRID) [PMID 29158339]; AVL9 (BioGRID) [PMID 29158339]; AZF1 (BioGRID) [PMID 29158339]; BAT2 (BioGRID) [PMID 29158339]; BCD1 (BioGRID) [PMID 29158339]; BDH1 (BioGRID) [PMID 29158339]; BDH2 (BioGRID) [PMID 29158339]; BMS1 (BioGRID) [PMID 29158339]; BMT2 (BioGRID) [PMID 29158339]; BRF1 (BioGRID) [PMID 29158339]; BST1 (BioGRID) [PMID 29158339]; BTS1 (BioGRID) [PMID 29158339]; BUD13 (BioGRID) [PMID 29158339]; BUD23 (BioGRID) [PMID 29158339]; BUD31 (BioGRID) [PMID 29158339]; CBP2 (BioGRID) [PMID 29158339]; CCL1 (BioGRID) [PMID 29158339]; CCM1 (BioGRID) [PMID 29158339]; CCT2 (IntAct) [PMID 19536198]; CCT6 (IntAct/BioGRID) [PMID 11805826, 16429126].
CCR4 interacts with CCZ1 (BioGRID) [PMID 29158339]; CDC123 (BioGRID) [PMID 29158339]; CDC16 (BioGRID) [PMID 29158339]; CDC20 (BioGRID) [PMID 29158339]; CDC21 (BioGRID) [PMID 29158339]; CDC23 (BioGRID) [PMID 29158339]; CDC25 (BioGRID) [PMID 29158339]; CDC26 (BioGRID) [PMID 29158339]; CDC27 (BioGRID) [PMID 29158339]; CDC34 (BioGRID) [PMID 29158339]; CDC40 (BioGRID) [PMID 29158339]; CDC45 (BioGRID) [PMID 29158339]; CDC6 (BioGRID) [PMID 29158339]; CDC7 (BioGRID) [PMID 29158339]; CDC73 (BioGRID) [PMID 9891041]; CDH1 (BioGRID) [PMID 29158339]; CFD1 (BioGRID) [PMID 29158339]; CHD1 (BioGRID) [PMID 29158339]; CHL1 (BioGRID) [PMID 29158339]; CHS1 (BioGRID) [PMID 29158339]; CIR1 (BioGRID) [PMID 29158339]; CKS1 (BioGRID) [PMID 29158339]; CLG1 (BioGRID) [PMID 29158339]; CLN2 (BioGRID) [PMID 29158339]; CLN3 (BioGRID) [PMID 29158339].
CCR4 interacts with CLP1 (BioGRID) [PMID 29158339]; CMC1 (BioGRID) [PMID 29158339]; CNN1 (BioGRID) [PMID 29158339]; COA1 (BioGRID) [PMID 29158339]; COA4 (BioGRID) [PMID 29158339]; COA6 (BioGRID) [PMID 29158339]; COG1 (BioGRID) [PMID 29158339]; COG2 (BioGRID) [PMID 29158339]; COG4 (BioGRID) [PMID 29158339]; COG6 (BioGRID) [PMID 29158339]; COG7 (BioGRID) [PMID 29158339]; COG8 (BioGRID) [PMID 29158339]; COQ2 (BioGRID) [PMID 29158339]; COQ3 (BioGRID) [PMID 29158339]; COQ6 (BioGRID) [PMID 29158339]; COQ9 (BioGRID) [PMID 29158339]; COX10 (BioGRID) [PMID 29158339]; COX11 (BioGRID) [PMID 29158339]; COX14 (BioGRID) [PMID 29158339]; COX15 (BioGRID) [PMID 29158339]; COX16 (BioGRID) [PMID 29158339]; COX17 (BioGRID) [PMID 29158339]; COX18 (BioGRID) [PMID 29158339]; COX5A (BioGRID) [PMID 29158339]; CPA2 (BioGRID) [PMID 29158339].
CCR4 interacts with CSH1 (BioGRID) [PMID 29158339]; CST6 (BioGRID) [PMID 29158339]; CTR9 (BioGRID) [PMID 29158339]; CTS1 (BioGRID) [PMID 29158339]; CUL3 (BioGRID) [PMID 29158339]; CWC22 (BioGRID) [PMID 29158339]; CWC25 (BioGRID) [PMID 29158339]; CWC27 (BioGRID) [PMID 29158339]; DAD1 (BioGRID) [PMID 29158339]; DAT1 (BioGRID) [PMID 29158339]; DBF4 (BioGRID) [PMID 29158339]; DBR1 (BioGRID) [PMID 29158339]; DCP2 (BioGRID) [PMID 29158339]; DDI1 (BioGRID) [PMID 29158339]; DET1 (BioGRID) [PMID 29158339]; DIA4 (BioGRID) [PMID 29158339]; DIS3 (BioGRID) [PMID 29158339]; DNM1 (BioGRID) [PMID 29158339]; DSN1 (BioGRID) [PMID 21107429, 29158339]; DTD1 (BioGRID) [PMID 29158339]; EAF1 (BioGRID) [PMID 29158339]; EBS1 (BioGRID) [PMID 29158339]; ECI1 (BioGRID) [PMID 29158339]; ECM1 (BioGRID) [PMID 29158339]; ECM2 (BioGRID) [PMID 29158339].
CCR4 interacts with ELA1 (BioGRID) [PMID 29158339]; ELF1 (BioGRID) [PMID 29158339]; ELP4 (BioGRID) [PMID 29158339]; EMC3 (BioGRID) [PMID 29158339]; ENT1 (BioGRID) [PMID 29158339]; ENT2 (BioGRID) [PMID 29158339]; ESF1 (BioGRID) [PMID 29158339]; ESS1 (BioGRID) [PMID 29158339]; EXO5 (BioGRID) [PMID 29158339]; FAF1 (BioGRID) [PMID 29158339]; FCF1 (BioGRID) [PMID 29158339]; FCP1 (BioGRID) [PMID 29158339]; FHL1 (BioGRID) [PMID 29158339]; FIG4 (BioGRID) [PMID 29158339]; FIS1 (BioGRID) [PMID 29158339]; FKH2 (BioGRID) [PMID 29158339]; FMC1 (BioGRID) [PMID 29158339]; FMN1 (BioGRID) [PMID 29158339]; FMO1 (BioGRID) [PMID 29158339]; FTH1 (BioGRID) [PMID 29158339]; GAB1 (BioGRID) [PMID 29158339]; GCN1 (IntAct/BioGRID) [PMID 11805826, 16429126]; GDE1 (BioGRID) [PMID 29158339]; GGA1 (BioGRID) [PMID 29158339]; GID8 (BioGRID) [PMID 29158339].
CCR4 interacts with GLE1 (BioGRID) [PMID 29158339]; GLG1 (BioGRID) [PMID 29158339]; GNT1 (BioGRID) [PMID 29158339]; GON7 (BioGRID) [PMID 29158339]; GPD1 (BioGRID) [PMID 29158339]; GPD2 (BioGRID) [PMID 29158339]; GPN2 (BioGRID) [PMID 29158339]; GPN3 (BioGRID) [PMID 29158339]; GPR1 (BioGRID) [PMID 29158339]; GPT2 (BioGRID) [PMID 29158339]; GPX1 (BioGRID) [PMID 29158339]; GSH1 (BioGRID) [PMID 29158339]; GUF1 (BioGRID) [PMID 29158339]; HAP2 (BioGRID) [PMID 29158339]; HAT1 (BioGRID) [PMID 29158339]; HES1 (BioGRID) [PMID 29158339]; HKR1 (BioGRID) [PMID 29158339]; HLR1 (BioGRID) [PMID 29158339]; HRP1 (BioGRID) [PMID 21464899]; HSF1 (BioGRID) [PMID 29158339]; HTD2 (BioGRID) [PMID 29158339]; IAH1 (BioGRID) [PMID 29158339]; IBA57 (BioGRID) [PMID 29158339]; IBD2 (BioGRID) [PMID 29158339]; ICE2 (BioGRID) [PMID 29158339].
CCR4 interacts with ICT1 (BioGRID) [PMID 29158339]; IDH1 (BioGRID) [PMID 29158339]; IDH2 (BioGRID) [PMID 29158339]; IMD3 (IntAct) [PMID 16429126]; IRS4 (BioGRID) [PMID 29158339]; ISM1 (BioGRID) [PMID 29158339]; IST1 (BioGRID) [PMID 29158339]; ISY1 (BioGRID) [PMID 29158339]; KRI1 (BioGRID) [PMID 29158339]; KTI12 (BioGRID) [PMID 29158339]; KXD1 (BioGRID) [PMID 29158339]; LAG2 (BioGRID) [PMID 29158339]; LCD1 (BioGRID) [PMID 29158339]; LEO1 (BioGRID) [PMID 29158339]; LRE1 (BioGRID) [PMID 29158339]; LRG1 (BioGRID) [PMID 29158339]; LRP1 (BioGRID) [PMID 29158339]; LSM1 (BioGRID) [PMID 29158339]; LSM12 (BioGRID) [PMID 29158339]; LSM3 (IntAct/BioGRID) [PMID 18467557]; LSM5 (BioGRID) [PMID 29158339]; LSM6 (BioGRID) [PMID 29158339]; LSM7 (BioGRID) [PMID 29158339]; LSP1 (BioGRID) [PMID 29158339]; LTV1 (BioGRID) [PMID 29158339].
CCR4 interacts with MAF1 (BioGRID) [PMID 29158339]; MAK10 (BioGRID) [PMID 29158339]; MAK16 (BioGRID) [PMID 29158339]; MAK3 (BioGRID) [PMID 29158339]; MAS1 (BioGRID) [PMID 29158339]; MCM10 (BioGRID) [PMID 29158339]; MCM6 (BioGRID) [PMID 29158339]; MCM7 (BioGRID) [PMID 29158339]; MDG1 (BioGRID) [PMID 29158339]; MDH2 (BioGRID) [PMID 29158339]; MDR1 (BioGRID) [PMID 29158339]; MED1 (BioGRID) [PMID 29158339]; MED4 (BioGRID) [PMID 29158339]; MED6 (BioGRID) [PMID 29158339]; MED7 (BioGRID) [PMID 29158339]; MED8 (BioGRID) [PMID 29158339]; MHP1 (BioGRID) [PMID 29158339]; MIC12 (BioGRID) [PMID 29158339]; MID2 (BioGRID) [PMID 29158339]; MKS1 (BioGRID) [PMID 29158339]; MLH1 (BioGRID) [PMID 29158339]; MLH3 (BioGRID) [PMID 29158339]; MON2 (BioGRID) [PMID 29158339]; MPC1 (BioGRID) [PMID 29158339]; MPC2 (BioGRID) [PMID 29158339].
CCR4 interacts with MPD1 (BioGRID) [PMID 29158339]; MPD2 (BioGRID) [PMID 29158339]; MPP6 (BioGRID) [PMID 29158339]; MRC1 (BioGRID) [PMID 29158339]; MRE11 (BioGRID) [PMID 29158339]; MRM1 (BioGRID) [PMID 29158339]; MRM2 (BioGRID) [PMID 29158339]; MRP1 (BioGRID) [PMID 29158339]; MRPL1 (BioGRID) [PMID 29158339]; MRPL10 (BioGRID) [PMID 29158339]; MRPL11 (BioGRID) [PMID 29158339]; MRPL13 (BioGRID) [PMID 29158339]; MRPL16 (BioGRID) [PMID 29158339]; MRPL17 (BioGRID) [PMID 29158339]; MRPL19 (BioGRID) [PMID 29158339]; MRPL20 (BioGRID) [PMID 29158339]; MRPL22 (BioGRID) [PMID 29158339]; MRPL23 (BioGRID) [PMID 29158339]; MRPL24 (BioGRID) [PMID 29158339]; MRPL27 (BioGRID) [PMID 29158339]; MRPL28 (BioGRID) [PMID 29158339]; MRPL3 (BioGRID) [PMID 29158339]; MRPL32 (BioGRID) [PMID 29158339]; MRPL33 (BioGRID) [PMID 29158339]; MRPL35 (BioGRID) [PMID 29158339].
CCR4 interacts with MRPL36 (BioGRID) [PMID 29158339]; MRPL37 (BioGRID) [PMID 29158339]; MRPL38 (BioGRID) [PMID 29158339]; MRPL39 (BioGRID) [PMID 29158339]; MRPL4 (BioGRID) [PMID 29158339]; MRPL40 (BioGRID) [PMID 29158339]; MRPL49 (BioGRID) [PMID 29158339]; MRPL50 (BioGRID) [PMID 29158339]; MRPL51 (BioGRID) [PMID 29158339]; MRPL9 (BioGRID) [PMID 29158339]; MRPS12 (BioGRID) [PMID 29158339]; MRPS16 (BioGRID) [PMID 29158339]; MRPS17 (BioGRID) [PMID 29158339]; MRPS28 (BioGRID) [PMID 29158339]; MRPS35 (BioGRID) [PMID 29158339]; MRPS5 (BioGRID) [PMID 29158339]; MRPS9 (BioGRID) [PMID 29158339]; MRS2 (BioGRID) [PMID 29158339]; MRX1 (BioGRID) [PMID 29158339]; MRX10 (BioGRID) [PMID 29158339]; MRX12 (BioGRID) [PMID 29158339]; MRX4 (BioGRID) [PMID 29158339]; MRX5 (BioGRID) [PMID 29158339]; MRX6 (BioGRID) [PMID 29158339]; MRX8 (BioGRID) [PMID 29158339].
CCR4 interacts with MRX9 (BioGRID) [PMID 29158339]; MSH6 (BioGRID) [PMID 29158339]; MSL1 (BioGRID) [PMID 29158339]; MSR1 (BioGRID) [PMID 29158339]; MSS51 (BioGRID) [PMID 29158339]; MST1 (BioGRID) [PMID 29158339]; MTF1 (BioGRID) [PMID 29158339]; MTF2 (BioGRID) [PMID 29158339]; MTG1 (BioGRID) [PMID 29158339]; MTH1 (BioGRID) [PMID 29158339]; MTL1 (BioGRID) [PMID 29158339]; MTM1 (BioGRID) [PMID 29158339]; MTO1 (BioGRID) [PMID 29158339]; MUS81 (BioGRID) [PMID 29158339]; NAB2 (BioGRID) [PMID 19840948, 21464899]; NAF1 (BioGRID) [PMID 29158339]; NAT2 (BioGRID) [PMID 29158339]; NBP1 (BioGRID) [PMID 29158339]; NCR1 (BioGRID) [PMID 29158339]; NDC1 (BioGRID) [PMID 29158339]; NDC80 (BioGRID) [PMID 29158339]; NDE1 (BioGRID) [PMID 29158339]; NEM1 (BioGRID) [PMID 29158339]; NEO1 (BioGRID) [PMID 29158339]; NET1 (BioGRID) [PMID 29158339].
CCR4 interacts with NIT1 (BioGRID) [PMID 29158339]; NIT2 (BioGRID) [PMID 29158339]; NMT1 (BioGRID) [PMID 29158339]; NOB1 (BioGRID) [PMID 29158339]; NOP53 (BioGRID) [PMID 29158339]; NOT3 (IntAct/BioGRID) [PMID 10490603, 18467557, 29158339]; NPR1 (BioGRID) [PMID 29158339]; NPR2 (BioGRID) [PMID 29158339]; NPR3 (BioGRID) [PMID 29158339]; NRG1 (BioGRID) [PMID 29158339]; NRG2 (BioGRID) [PMID 29158339]; NSG2 (BioGRID) [PMID 29158339]; NSL1 (BioGRID) [PMID 29158339]; NUF2 (BioGRID) [PMID 29158339]; NUP133 (BioGRID) [PMID 29158339]; NUP188 (BioGRID) [PMID 29158339]; NUP85 (BioGRID) [PMID 29158339]; OAZ1 (BioGRID) [PMID 29158339]; OCA2 (BioGRID) [PMID 29158339]; OCA5 (BioGRID) [PMID 29158339]; ODC1 (BioGRID) [PMID 29158339]; ODC2 (BioGRID) [PMID 29158339]; OMA1 (BioGRID) [PMID 29158339]; ORC1 (BioGRID) [PMID 29158339]; ORC3 (BioGRID) [PMID 29158339].
CCR4 interacts with ORC4 (BioGRID) [PMID 29158339]; ORC5 (BioGRID) [PMID 29158339]; ORC6 (BioGRID) [PMID 29158339]; OST4 (BioGRID) [PMID 29158339]; OXR1 (BioGRID) [PMID 29158339]; PAB1 (IntAct/BioGRID) [PMID 16429126, 17766253]; PAF1 (BioGRID) [PMID 9891041, 29158339]; PAM16 (BioGRID) [PMID 29158339]; PAN2 (BioGRID) [PMID 29158339]; PAN3 (BioGRID) [PMID 29158339]; PCF11 (BioGRID) [PMID 29158339]; PEF1 (BioGRID) [PMID 29158339]; PET112 (BioGRID) [PMID 29158339]; PET117 (BioGRID) [PMID 29158339]; PEX1 (BioGRID) [PMID 29158339]; PEX10 (BioGRID) [PMID 29158339]; PEX12 (BioGRID) [PMID 29158339]; PEX13 (BioGRID) [PMID 29158339]; PEX14 (BioGRID) [PMID 29158339]; PEX19 (BioGRID) [PMID 29158339]; PEX2 (BioGRID) [PMID 29158339]; PEX3 (BioGRID) [PMID 29158339]; PEX5 (BioGRID) [PMID 29158339]; PEX7 (BioGRID) [PMID 29158339]; PGM2 (BioGRID) [PMID 29158339].
CCR4 interacts with PGS1 (BioGRID) [PMID 29158339]; PIF1 (BioGRID) [PMID 29158339]; PIN4 (BioGRID) [PMID 29158339]; PKP1 (BioGRID) [PMID 29158339]; PKP2 (BioGRID) [PMID 29158339]; PLB1 (BioGRID) [PMID 29158339]; PLP1 (BioGRID) [PMID 29158339]; POP1 (BioGRID) [PMID 29158339]; POP2 (IntAct/BioGRID) [PMID 7791755, 9311989, 9463387, 9504907, 10490603, 11113136 and 15 more]; POP4 (BioGRID) [PMID 29158339]; POP5 (BioGRID) [PMID 29158339]; POP7 (BioGRID) [PMID 29158339]; PPT2 (BioGRID) [PMID 29158339]; PRB1 (BioGRID) [PMID 29158339]; PRP19 (BioGRID) [PMID 29158339]; PSD2 (BioGRID) [PMID 29158339]; PTH2 (BioGRID) [PMID 29158339]; PTK2 (BioGRID) [PMID 29158339]; PUS1 (BioGRID) [PMID 29158339]; RAD1 (BioGRID) [PMID 29158339]; RAD17 (BioGRID) [PMID 29158339]; RAD18 (BioGRID) [PMID 29158339]; RAD2 (BioGRID) [PMID 29158339]; RAD51 (BioGRID) [PMID 29158339]; RAD52 (BioGRID) [PMID 29158339].
CCR4 interacts with RAD53 (BioGRID) [PMID 29158339]; RAD54 (BioGRID) [PMID 29158339]; RAD9 (BioGRID) [PMID 29158339]; RAX2 (BioGRID) [PMID 29158339]; RCL1 (BioGRID) [PMID 29158339]; REV1 (BioGRID) [PMID 29158339]; RFT1 (BioGRID) [PMID 29158339]; RGP1 (BioGRID) [PMID 29158339]; RGS2 (BioGRID) [PMID 29158339]; RIF1 (BioGRID) [PMID 29158339]; RIT1 (BioGRID) [PMID 29158339]; RMD1 (BioGRID) [PMID 29158339]; RMI1 (BioGRID) [PMID 29158339]; RNH1 (BioGRID) [PMID 29158339]; RNR1 (BioGRID) [PMID 29158339]; RNY1 (BioGRID) [PMID 29158339]; ROD1 (BioGRID) [PMID 29158339]; ROM1 (BioGRID) [PMID 29158339]; RPF1 (BioGRID) [PMID 29158339]; RPF2 (BioGRID) [PMID 29158339]; RPL10 (IntAct) [PMID 16429126]; RPL38 (BioGRID) [PMID 29158339]; RPL7A (BioGRID) [PMID 29158339]; RPS13 (IntAct) [PMID 16429126]; RPS27A (BioGRID) [PMID 29158339].
CCR4 interacts with RRN3 (BioGRID) [PMID 29158339]; RRP15 (BioGRID) [PMID 29158339]; RRP36 (BioGRID) [PMID 29158339]; RRP9 (BioGRID) [PMID 29158339]; RRS1 (BioGRID) [PMID 29158339]; RSF1 (BioGRID) [PMID 29158339]; RTN2 (BioGRID) [PMID 29158339]; RTP1 (BioGRID) [PMID 29158339]; SAE2 (BioGRID) [PMID 29158339]; SAP1 (BioGRID) [PMID 29158339]; SAP30 (BioGRID) [PMID 29158339]; SCO1 (BioGRID) [PMID 29158339]; SCO2 (BioGRID) [PMID 29158339]; SDC1 (BioGRID) [PMID 29158339]; SDH1 (BioGRID) [PMID 29158339]; SDH2 (BioGRID) [PMID 29158339]; SEN1 (BioGRID) [PMID 29158339]; SEN2 (BioGRID) [PMID 29158339]; SFI1 (BioGRID) [PMID 29158339]; SGF29 (BioGRID) [PMID 29158339]; SGO1 (BioGRID) [PMID 29158339]; SHQ1 (BioGRID) [PMID 29158339]; SIL1 (BioGRID) [PMID 29158339]; SIP1 (BioGRID) [PMID 29158339]; SIT1 (BioGRID) [PMID 29158339].
CCR4 interacts with SKP2 (BioGRID) [PMID 29158339]; SLA2 (BioGRID) [PMID 29158339]; SLF1 (BioGRID) [PMID 29158339]; SLU7 (BioGRID) [PMID 29158339]; SLX4 (BioGRID) [PMID 29158339]; SMC2 (BioGRID) [PMID 29158339]; SMC3 (BioGRID) [PMID 29158339]; SMC4 (BioGRID) [PMID 29158339]; SMC6 (BioGRID) [PMID 29158339]; SML1 (BioGRID) [PMID 29158339]; SND1 (BioGRID) [PMID 29158339]; SNF8 (BioGRID) [PMID 29158339]; SNT1 (BioGRID) [PMID 29158339]; SNX3 (BioGRID) [PMID 29158339]; SNX4 (BioGRID) [PMID 29158339]; SPC24 (BioGRID) [PMID 29158339]; SPC25 (BioGRID) [PMID 29158339]; SPG3 (BioGRID) [PMID 29158339]; SPI1 (BioGRID) [PMID 29158339]; SPP1 (BioGRID) [PMID 29158339]; SPP2 (BioGRID) [PMID 29158339]; SRC1 (BioGRID) [PMID 29158339]; SRP14 (BioGRID) [PMID 29158339]; SRP72 (BioGRID) [PMID 29158339]; SSA1 (IntAct) [PMID 19536198].
CCR4 interacts with SSA2 (IntAct) [PMID 16429126]; SSU72 (BioGRID) [PMID 29158339]; STN1 (BioGRID) [PMID 29158339]; STP1 (BioGRID) [PMID 29158339]; STP2 (BioGRID) [PMID 29158339]; SWI5 (BioGRID) [PMID 29158339]; SWT1 (BioGRID) [PMID 29158339]; SYF2 (BioGRID) [PMID 29158339]; SYM1 (BioGRID) [PMID 29158339]; SYS1 (BioGRID) [PMID 29158339]; TAF1 (BioGRID) [PMID 29158339]; TAF10 (BioGRID) [PMID 29158339]; TAF11 (BioGRID) [PMID 29158339]; TAF12 (BioGRID) [PMID 29158339]; TAF13 (BioGRID) [PMID 10864925, 29158339]; TAF2 (BioGRID) [PMID 29158339]; TAF3 (BioGRID) [PMID 29158339]; TAF4 (BioGRID) [PMID 12052880, 29158339]; TAF5 (BioGRID) [PMID 29158339]; TAF7 (BioGRID) [PMID 29158339]; TAF8 (BioGRID) [PMID 29158339]; TAF9 (BioGRID) [PMID 29158339]; TDP1 (BioGRID) [PMID 29158339]; TGS1 (BioGRID) [PMID 29158339]; TMC1 (BioGRID) [PMID 29158339].
CCR4 interacts with TOM1 (BioGRID) [PMID 29158339]; TOP1 (BioGRID) [PMID 29158339]; TOP2 (BioGRID) [PMID 29158339]; TPK1 (BioGRID) [PMID 29158339]; TPM2 (BioGRID) [PMID 29158339]; TPS2 (BioGRID) [PMID 29158339]; TRA1 (BioGRID) [PMID 29158339]; TRK1 (BioGRID) [PMID 29158339]; TRL1 (BioGRID) [PMID 29158339]; TRM2 (BioGRID) [PMID 29158339]; TRP1 (BioGRID) [PMID 29158339]; TRP2 (BioGRID) [PMID 29158339]; TRP3 (BioGRID) [PMID 29158339]; TRR2 (BioGRID) [PMID 29158339]; TSR2 (BioGRID) [PMID 29158339]; TTI1 (BioGRID) [PMID 29158339]; TTI2 (BioGRID) [PMID 29158339]; UBA3 (BioGRID) [PMID 29158339]; UBP1 (BioGRID) [PMID 29158339]; UBR1 (IntAct/BioGRID) [PMID 11805837, 29158339]; UBR2 (BioGRID) [PMID 29158339]; UFD1 (BioGRID) [PMID 29158339]; USB1 (BioGRID) [PMID 29158339]; USE1 (BioGRID) [PMID 29158339]; USO1 (BioGRID) [PMID 29158339].
CCR4 interacts with UTP11 (BioGRID) [PMID 29158339]; UTP23 (BioGRID) [PMID 29158339]; UTP6 (BioGRID) [PMID 29158339]; VAC14 (BioGRID) [PMID 29158339]; VPS16 (BioGRID) [PMID 29158339]; VPS24 (BioGRID) [PMID 29158339]; VPS35 (BioGRID) [PMID 29158339]; VPS36 (BioGRID) [PMID 29158339]; VPS41 (BioGRID) [PMID 29158339]; VPS45 (BioGRID) [PMID 29158339]; VPS52 (BioGRID) [PMID 29158339]; VPS53 (BioGRID) [PMID 29158339]; VPS54 (BioGRID) [PMID 29158339]; VPS72 (BioGRID) [PMID 29158339]; VPS8 (BioGRID) [PMID 29158339]; VTA1 (BioGRID) [PMID 29158339]; XBP1 (BioGRID) [PMID 29158339]; YAP1 (BioGRID) [PMID 29158339].
CCR4 is affected by magnesium(2+) (IntAct) [PMID 14681455, 15196896].
CCR4 is in a complex with NOT3 (IntAct) [PMID 14681455, 15196896]; POP2 (IntAct) [PMID 14681455, 15196896].